Organism: Homo sapiens
Source: DSigDB
Evidence: approved drug, PubChem bioassay activity

Targets (2):
- ESR1 (estrogen receptor 1): Potency 13.4349 uM; Ratio Potency (uM) 18.9773 uM; Potency 29.8493 uM
- CYP17A1 (cytochrome P450 family 17 subfamily A member 1)

Compound: Abiraterone acetate
